Gene set: neonatal jaundice
Species: Homo sapiens
Database: Harmonizome dataset DISEASES Text-mining Gene-Disease Association Evidence Scores
Description: A pigmentation disease characterized by a high level of bilirubin in the blood, causing a yellowing of the skin and other tissues of a newborn infant. (Human Disease Ontology, DOID_2383)
Set type: disease
Association: gene-disease associations from automated text-mining of biomedical literature
Measurement: association by text-mining

Genes (68):
G6PD, UGT1A1, PKM, UGT1A6, UGGT1, BPNT1, SLC35A2, NR1I3, ALB, TAAR8, ABO, UGT1A3, PKLR, UGT1A10, UGT1A8, UGT1A5, UGT1A4, BLVRA, UGT1A7, UGT1A9, ACP1, UTP4, BLVRB, NPC1, AMPD2,
SLC25A13, GUSB, PMF1, ADAMTS13, RHD, FOXG1, JAG1, GLS2, CSN1S1, OSM, OLIG1, HAL, AFP, GSR, DECR1, ATF3, TADA1, FOXD3, HESX1, HPGDS, PTPRN2, SLCO1B1, CYP2B6, HMOX1, PTPRN,
GREM2, GPX5, SLC7A11, GPX4, BTC, GPX1, OXTR, APEH, DNAJB1, OLIG2, NONO, ADA, GSTT4, GSTT1, GALT, ABCC4, UBE2K, HSF4
